Phenotype: decreased metastatic potential
Species: Mus musculus
Database: Mouse Genome Informatics, Mammalian Phenotype annotations of single-gene genotypes
Description: reduced likelihood of a tumor cell spreading from the site of the initial tumor formation and forming a secondary tumor at another site not directly connected with it
Identifier: MP:0001273
Synonyms: reduced metastatic potential; reduction in metastasis potential; reduction in potential to develop metastases
Parent terms: is a abnormal metastatic potential

Genes whose perturbation gives this phenotype (29):
- Pld1 (phospholipase D1): Pld1<tm1.1Mafr>/Pld1<tm1.1Mafr> PMID:23131846
- Fos (Fos proto-oncogene, AP-1 transcription factor subunit): Fos<tm1Pa>/Fos<tm1Pa> PMID:7545543
- Lyst (lysosomal trafficking regulator): Lyst<bg-2J>/Lyst<bg-2J> PMID:8605727
- Sell (selectin, lymphocyte): Sell<tm2Hyn>/Sell<tm2Hyn> PMID:16452210
- Hcst (hematopoietic cell signal transducer): Hcst<tm1.1Dnax>/Hcst<tm1.1Dnax> PMID:17100879
- Tmem219 (transmembrane protein 219): Tmem219<tm1(KOMP)Vlcg>/Tmem219<tm1(KOMP)Vlcg> PMID:27629921
- Id1 (inhibitor of DNA binding 1, HLH protein): Id1<tm1Zhu>/Id1<+> PMID:10537105
- Cybb (cytochrome b-245, beta polypeptide): Cybb<tm1Din>/Cybb<tm1Din> PMID:16816381
- Rhoj (ras homolog family member J): Rhoj<tm1.2Auem>/Rhoj<tm1.2Auem> PMID:24434213
- Vegfd (vascular endothelial growth factor D): Vegfd<tm1Hrl>/Y PMID:19718705
- Ifngr1 (interferon gamma receptor 1): Ifngr1<tm1.1Rost>/Ifngr1<tm1.1Rost> PMID:19734231
- Nbeal2 (neurobeachin-like 2): Nbeal2<tm1a(EUCOMM)Wtsi>/Nbeal2<tm1a(EUCOMM)Wtsi> PMID:25258341
- Atf3 (activating transcription factor 3): Atf3<tm1Dron>/Atf3<tm1Dron> PMID:23921126
- Cxcr2 (C-X-C motif chemokine receptor 2): Cxcr2<tm1Mwm>/Cxcr2<tm1Mwm> PMID:14978086
- Mgat5 (mannoside acetylglucosaminyltransferase 5): Mgat5<tm1Jwd>/Mgat5<tm1Jwd> PMID:10700233
- Fbln5 (fibulin 5): Fbln5<tm1Eno>/Fbln5<tm1Eno> PMID:20197418
- Stat6 (signal transducer and activator of transcription 6): Stat6<tm1Gru>/Stat6<tm1Gru> PMID:11086031
- Mmp9 (matrix metallopeptidase 9): Mmp9<tm1Itoh>/Mmp9<tm1Itoh> PMID:10411111
- Jam3 (junction adhesion molecule 3): Jam3<tm1.2Chav>/Jam3<tm1.2Chav> PMID:21593193
- Il1a (interleukin 1 alpha): Il1a<tm1Yiw>/Il1a<tm1Yiw> PMID:12598651
- Il1b (interleukin 1 beta): Il1b<tm1Lvp>/Il1b<tm1Lvp> PMID:10639148
- Cd1 (CD1 antigen complex): Cd1<tm1Gru>/Cd1<tm1Gru> PMID:16365146
- Fut7 (fucosyltransferase 7): Fut7<tm1Jbl>/Fut7<tm1Jbl> PMID:16452210
- Stab2 (stabilin 2): Stab2<tm1Ami>/Stab2<tm1Ami> PMID:22371575
- Ccm2l (cerebral cavernous malformation 2-like): Ccm2l<tm1Mlkn>/Ccm2l<tm1Mlkn> PMID:22898778
- Anxa1 (annexin A1): Anxa1<tm1Rjf>/Anxa1<tm1Rjf> PMID:19805119
- Saa (serum amyloid A cluster): Saa<em1.1Hiras>/Saa<em1.1Hiras> PMID:37620307
- Cd96 (CD96 antigen): Cd96<tm1.1Mjs>/Cd96<tm1.1Mjs> PMID:24658051
- Plau (plasminogen activator, urokinase): Plau<tm1Mlg>/Plau<tm1Mlg> PMID:11059781
